# accumulated cell corpses

Organism: Caenorhabditis elegans
Source: WormBase phenotype annotations

Animals exhibit an increase in the quantity of cells that have undergone programmed cell death but have not been engulfed.

Genes whose perturbation gives this phenotype (59):
- abi-1 (SH3 domain-containing protein): (RNAi) WBPaper00041856
- bir-1 (Chromosomal passenger complex protein bir-1): (RNAi) WBPaper00030738
- C02C6.16: (allele) WBPaper00031805
- cdl-1 (Histone RNA hairpin-binding protein): (allele) WBPaper00005085; (RNAi) WBPaper00005085
- ced-1 (Cell death abnormality protein 1): (allele) WBPaper00004503; (allele) WBPaper00032272; (RNAi) WBPaper00028398
- ced-10 (Ras-related protein ced-10): (allele) WBPaper00003948; (allele) WBPaper00032090
- ced-12 (Cell death abnormality protein 12): (allele) WBPaper00004897
- ced-2 (Cell death abnormality protein 2;SH3 domain-containing protein): (allele) WBPaper00003948; (allele) WBPaper00032272
- ced-5 (Dedicator of cytokinesis protein 1): (allele) WBPaper00032272
- ced-7 (ABC transporter ced-7;ABC transporter domain-containing protein): (allele) WBPaper00005874
- cup-5 (Polycystin cation channel PKD1/PKD2 domain-containing protein): (allele) WBPaper00005190
- dyn-1 (Dynamin): (allele) WBPaper00031805
- F56A11.6 (uncharacterized protein): (RNAi) WBPaper00005123
- gex-2 (Cytoplasmic FMR1-interacting protein homolog): (RNAi) WBPaper00005123
- his-11 (Histone H2B 1): (RNAi) WBPaper00005085
- his-12 (Histone H2A): (RNAi) WBPaper00005085
- his-13 (Histone H3): (RNAi) WBPaper00005085
- his-15 (Histone H2B 1): (RNAi) WBPaper00005085
- his-16 (Histone H2A): (RNAi) WBPaper00005085
- his-25 (Histone H3): (RNAi) WBPaper00005085
- his-42 (Histone H3): (RNAi) WBPaper00005085
- his-43 (Histone H2A): (RNAi) WBPaper00005085
- his-44 (Histone H2B 1): (RNAi) WBPaper00005085
- his-46 (Histone H4): (RNAi) WBPaper00005085
- his-56 (Histone H4): (RNAi) WBPaper00005085
- his-64 (Histone H4): (RNAi) WBPaper00005085
- his-9 (Histone H3): (RNAi) WBPaper00005085
- ifd-2 (Intermediate filament protein ifd-2): (allele) WBPaper00004897
- let-607 (CREB-H transcription factor homolog let-607): (RNAi) WBPaper00032029
- lgg-1 (Protein lgg-1): (allele) WBPaper00038332
- linc-153 (ncRNA): (RNAi) WBPaper00030738
- misc-1 (Mitochondrial 2-oxoglutarate/malate carrier protein): (allele) WBPaper00038273
- mtm-1 (Phosphatidylinositol-3,5-bisphosphate 3-phosphatase mtm-1): (RNAi) WBPaper00035284; (RNAi) WBPaper00038317
- nrf-5 (Nose resistant to fluoxetine protein 5): (allele) WBPaper00041220
- piki-1 (Phosphatidylinositol 3-kinase piki-1): (allele) WBPaper00035284
- prmt-5 (Protein arginine N-methyltransferase 5): (RNAi) WBPaper00033462
- rme-8 (J domain-containing protein): (allele) WBPaper00031805
- sand-1 (Vacuolar fusion protein MON1 homolog): (allele) WBPaper00036059
- scrm-1 (Phospholipid scramblase): (RNAi) WBPaper00030738
- scrm-2 (Phospholipid scramblase): (RNAi) WBPaper00030738
- scrm-3 (Phospholipid scramblase): (RNAi) WBPaper00030738
- scrm-4 (Phospholipid scramblase): (RNAi) WBPaper00030738
- scrm-5 (Phospholipid scramblase): (RNAi) WBPaper00030738
- scrm-6 (Phospholipid scramblase): (RNAi) WBPaper00030738
- scrm-7 (Phospholipid scramblase): (RNAi) WBPaper00030738
- scrm-8 (Phospholipid scramblase): (RNAi) WBPaper00030738
- tat-1 (Phospholipid-transporting ATPase tat-1): (RNAi) WBPaper00030738
- tat-2 (Phospholipid-transporting ATPase): (RNAi) WBPaper00030738
- tat-3 (Phospholipid-transporting ATPase): (RNAi) WBPaper00030738
- tat-4 (Phospholipid-transporting ATPase): (RNAi) WBPaper00030738
- tat-5 (Phospholipid-transporting ATPase;putative phospholipid-transporting ATPase tat-5): (RNAi) WBPaper00030738
- tfg-1 (Protein tfg-1): (RNAi) WBPaper00032029
- txdc-9 (Thioredoxin domain-containing protein 9): (allele) WBPaper00031805
- vps-13A (Vacuolar protein sorting-associated protein 13): (allele) WB:WBVar00251298
- vps-16 (Vacuolar protein sorting-associated protein 16 homolog): (allele) WBPaper00031805
- vps-18 (Vacuolar protein sorting-associated protein 18 homolog): (allele) WBPaper00032272
- vps-34 (Phosphatidylinositol 3-kinase catalytic subunit type 3): (allele) WBPaper00035284; (RNAi) WBPaper00031805
- vps-39 (CNH domain-containing protein;Vacuolar protein sorting-associated protein 39 homolog): (allele) WB:WBVar00251168
- Y41G9A.5 (Prion-like-(Q/N-rich)-domain-bearing protein): (allele) WBPaper00036059

Further genes annotated to more specific terms (250):
acs-1, agef-1, aha-1, air-1, akt-1, algn-2, ani-2, apa-2, apb-1, apn-1, apx-1, arg-1, arp-11, asb-1, atad-3, atg-10, atg-13, atg-18, atg-2, atg-3, atg-4.1, atg-4.2, atg-5, atg-7, atg-9,
atp-1, atp-3, atp-4, B0041.9, bec-1, bub-1, C01B9.1, C11E4.6, C14C11.4, C36A4.4, C56A3.8, cap-1, car-1, cars-1, cbp-1, ccm-3, cct-1, cct-5, cct-6, cct-7, ccz-1, cdc-26, ced-4, ced-6, ced-9,
cgh-1, chc-1, clec-208, clic-1, cogc-2, copd-1, cpb-3, cpl-1, cul-1, cwf-19L2, cyk-4, cyk-7, daf-16, daf-2, dhc-3, dhs-3, dlc-1, dpy-23, dut-1, efr-3, egg-1, egl-38, emc-2, epg-3, epg-4,
epg-5, epg-6, epg-8, epi-1, epn-1, erfa-3, erm-1, etc-1, etr-1, F01G10.9, F21D12.2, F21D5.7, F22G12.3, F26C11.3, F35C5.3, F46A8.3, gck-1, gfat-2, gla-3, gld-2, gld-3, gsk-3, gspd-1, hel-1, hrpr-1,
icd-1, iff-1, ifg-1, ify-1, ina-1, ints-4, jph-1, kin-19, knl-2, let-502, let-526, let-754, lgc-46, lin-41, lst-4, mdt-15, met-2, mfsd-13.2, mog-7, mrg-1, mrps-10, mtm-3, mua-3, ned-8, nhr-112,
nhr-25, npp-20, npp-7, nspb-1, nspb-2, nspb-3, nspb-4, nspb-5, nssp-34, nuaf-7, nud-1, ocrl-1, oma-1, paa-1, pap-1, pat-10, pat-3, pax-2, pcn-1, perm-1, pgm-3, plk-1, pod-1, ppk-1, R186.3,
R186.8, rab-14, rab-5, rab-7, rad-51, rad-54.L, ran-1, rbx-1, rfl-1, rike-1, rmd-1, rnp-4, rnp-9, rnr-1, rnr-2, rpl-3, rpl-4, rpn-1, rpn-2, rpn-3, rpn-6.1, rpn-7, sca-1, sec-23, sec-61.A,
skr-1, skr-2, skr-7, sly-1, sna-3, snfc-5, snr-1, snr-6, snx-1, snx-13, snx-17, snx-6, spcs-1, spd-5, spk-1, src-1, stim-1, syp-4, syx-5, szy-4, T01C3.11, T02H6.11, T02H6.3, T04A8.7, T05B11.7,
T05G5.17, T05H4.11, T16H12.9, T19E7.24, tads-1, tba-1, tbg-1, tbx-33, thoc-2, tomm-40, tpst-2, tpxl-1, trpp-3, uba-1, ubc-12, ubq-1, ula-1, ule-1, unc-108, unc-32, unc-51, vab-1, vab-15, vha-1, vha-10,
vha-12, vha-13, vha-17, vha-19, vha-4, vha-9, vps-11, vps-26, vps-29, vps-33.1, vps-41, vps-45, vtip-1, W03C9.5, wah-1, xnp-1, xpb-1, xpd-1, Y110A7A.25, Y32G9B.1, Y51A2A.4, Y54F10AR.1, ZC247.1, ZC376.8, ZK686.3

Identifier: WBPhenotype:0000241
Parent terms: is a cell corpse number variant
Child terms with annotated genes: accumulated germline cell corpses (244); accumulated somatic cell corpses (37)
